# cleaving

Organism: Homo sapiens
Source: Harmonizome dataset GeneRIF Biological Term Annotations
Set type: biological term
Association: gene-biological term associations from literature-supported statements describing functions of genes
Measurement: association by literature curation

Genes (66):
ERCC1, PSEN1, ABCG1, PPARG, DPP4, RNF2, NGF, CASP8, ADAMTS5, GZMK, PREP, ERCC4, ADAMTS13, DICER1, LRP1, APP, UNG, PLAT, DCLRE1C, BACE1, AHCY, RELN, ADAM10, ERCC5, CPB2,
PLG, CASP3, HM13, KLK4, BCL2, NTRK1, C3, ADAM17, MMP9, GATA1, CASP9, FAP, SCNN1G, TNFAIP6, AICDA, LTF, BECN1, PLAUR, RMRP, PLA2G3, GZMA, PSEN2, CTSG, ADAMTS4, KLK12,
LNPEP, AMBP, TASP1, F5, VWF, PROC, ALKBH1, IL1A, SENP6, OCLN, ADAM8, BACE2, MALT1, BAX, CTSD, MUC5AC
